Organism: Danio rerio
Source: ZFIN single-gene phenotypes, by affected structure or process
Aspect: biological process

Genes whose perturbation gives this phenotype (1):
- tbx2b (T-box transcription factor 2b): (decreased efficacy) tbx2b<p25bbtl/p25bbtl>; kj9Tg; mi2007Tg ZDB-PUB-160305-15

Further genes annotated to more specific terms (1):
crb2b

Phenotype: foraging behavior
Behavior by which an organism locates food.
Identifier: GO:0060756
Parent terms: is a behavior
Child terms with annotated genes: adult foraging behavior (1)
